# pterygium

Organism: Homo sapiens
Source: Harmonizome dataset HPO Gene-Disease Associations
Set type: phenotype
Association: gene-phenotype associations by mapping disease genes to disease phenotypes
Measurement: association by data aggregation

Genes (17):
BHLHA9, CHRNA1, CHRND, CHRNG, DOK7, EFNB1, FKBP10, GPC6, IRF6, ITGA6, ITGB4, LMX1B, PHGDH, PLOD2, PSAT1, RAPSN, RIPK4

Link: http://compbio.charite.de/hpoweb/showterm?id=HP:0001059
